Gene list: Hypertriglyceridemia
Species: Homo sapiens
Database: Harmonizome dataset DisGeNET Gene-Phenotype Associations
Description: A condition of elevated levels of TRIGLYCERIDES in the blood. (Experimental Factor Ontology, EFO_0004211)
Link: https://www.disgenet.org/browser/0/1/0/C0020557
Set type: phenotype
Association: gene-phenotype associations curated from genetic association studies
Measurement: genetic association by data aggregation from genome-wide association and other genetic association studies

Genes (333):
AGTR1, GCG, REN, NRG4, NOS3, RETN, BCHE, LAMC1, PCSK9, GPIHBP1, NDUFB6, MAP2K1, TPD52, TBPL1, APOA2, KLF14, STC2, ADAM11, BMS1, EPO, NLRP3, G6PD, HNF1A, ABCG1, TNF,
ALMS1, SELENBP1, FECH, ITGB2, INS, LMF1, FETUB, CREB3L3, FOXC2, GPX1, FOS, NSMCE2, GGCT, SREBF1, IKBKB, LIPC, RP1, BAZ1B, PSMB8, AGL, APOC1, HSPA5, CPT2, MTOR, CAD,
ABCC8, KRT16, INTS3, JAG1, CPT1A, FKBP5, FABP2, LDLRAP1, STXBP2, TMEM43, STAT3, ALB, ANGPTL3, FADS2, MPG, NPY, LAMC2, G6PC1, PRKCZ, UBE2Z, NUS1, SLC22A5, LDLR, IGFBP3, TSC22D4,
IL6, ICAM1, PHKA2, LPA, PSMB4, NR3C2, MECP2, ANGPTL4, CASR, HMGCR, SLC35D4, SREBF2, SYNE2, LRP5, TM6SF2, TRIB3, BMP4, KSR2, CHPT1, INSIG1, GATC, PNPLA3, STX11, FHL1, BUD13,
AGPAT2, MTR, VCAM1, TLR4, DDIT4, ASRGL1, TTR, FBLN5, AKR1B1, ADRB3, APOA1, CST3, LPL, NR0B2, EAF2, UNC13D, NOTCH4, CCL22, NF1, GPI, SLC25A13, PHKG2, IFNA2, RSPO1, CEACAM5,
ARHGEF10, TTPA, LMNA, XIAP, ABHD5, POLR3A, IL31RA, NR0B1, ZMPSTE24, MBP, ANGPTL8, C3, CAT, ADH1A, DEAF1, GPT, SLC15A1, IL6R, ILF3, GK, CCHCR1, ADIPOQ, ARNT, TBL2, ATP6V0A2,
NR1H3, APOC2, CD5L, GOT2, CNBP, PHEX, CAV1, ALPK1, IL1B, LTA, ENPP1, IRS1, ACAT2, SGPL1, FLII, RPS12, ZGLP1, PLA2G7, CTRC, APOE, APOB, HADHA, ASPG, TCF7L2, POSTN,
PSMB9, TGM2, HNF4A, LIPE, MCPH1, CD44, LCAT, PAEP, SERPINE1, DNMT1, LEP, TYRP1, ARPC3, G0S2, RBP1, BTN2A1, PCSK1, ZPR1, SYNE1, LEPR, COG2, APOBR, CYP7A1, PRSS1, PYY,
HAVCR2, PTPN1, FOXO1, IL2, ACACA, EPHB2, PPARA, SCD, TNFSF14, CES1, CIDEC, NR3C1, RAI1, IL16, SOCS3, LIPI, CRP, TOMM40, RBP4, LTF, AMT, PNPLA2, RTN3, DLK1, CD59,
KLK3, CRTC3, IL13, TAS2R13, TBL1X, PDE5A, PYGL, SLC25A40, PLVAP, ADD1, IL6ST, GSTT1, TNFSF11, PON1, SPINK1, GCK, FOXO6, AGT, DOCK7, LIPA, MTRR, VLDLR, ABCA1, CETP, XRCC4,
SLC16A1, TRIB1, THRSP, IL10, GAL, RMDN2, IGF1, ACE, PPARG, OPA1, MTHFR, CD36, TBPL2, CELSR2, JPH3, CLCA4, ADRB2, ACOT1, AKT2, GSTM1, PCK2, FGF21, CLCA1, PRF1, BSCL2,
DPP4, INTS8, TBL1Y, APOA4, FGF19, AHSG, SLC29A3, CD69, APOC3, GCKR, CAVIN1, SLC7A7, GPD1, MLXIPL, GPR162, PKD1, PLIN1, TGFB1, SOAT1, DHCR7, MC4R, IQSEC2, XPR1, MCAT, OSM,
KL, SMPD1, APOC4, LRP6, TLR2, DBP, WDHD1, ZFAND6, CFTR, USF1, GALNT2, MTTP, MAPK1, GLP1R, PLTP, LPIN1, KCNJ13, EHMT1, SLC5A2, POLD1, EMD, SLC10A2, TXNIP, CREB3, APOA5,
CYP2E1, SHBG, CLCA2, IL18, VWF, POMC, FABP4, TAS1R2
